Organism: Danio rerio
Source: Gene Ontology annotations
Aspect: biological process
Evidence codes: IMP mutant phenotype

Genes annotated directly (6):
- emp2 (epithelial membrane protein 2): involved in, IMP PMID:24814193
- magi2a (membrane associated guanylate kinase, WW and PDZ domain containing 2a): acts upstream of or within, IMP PMID:40563084
- nphs1 (NPHS1 adhesion molecule, nephrin): acts upstream of or within, IMP PMID:40563084
- npnta (nephronectin a): acts upstream of or within, IMP PMID:34716242
- osbpl7 (oxysterol binding protein-like 7): acts upstream of or within, IMP PMID:38961844
- vcana (versican a): acts upstream of or within, IMP PMID:27941332

GO term: regulation of glomerular filtration
Any process that modulates the frequency, rate or extent of glomerular filtration. Glomerular filtration is the process in which blood is filtered by the glomerulus into the renal tubule.
Identifier: GO:0003093
Parent terms: is a regulation of renal system process
Regulates: regulates glomerular filtration
